Organism: Caenorhabditis elegans
Source: WormEnrichr library GO Biological Process AutoRIF
Set type: genes linked to the term through PubMed papers that mention both

Genes (18):
aex-6, che-14, eat-17, egl-3, ida-1, ins-7, lin-26, ncr-1, pkc-1, rab-3, rbf-1, ric-7, snb-1, sur-6, syx-4, tbc-2, unc-10, unc-47

Gene list: dense core granule exocytosis (GO:1990504)
